Organism: Homo sapiens
Source: RegNetwork

Targets (2):
TLE1, TLE5

Regulator: SIX6 (SIX homeobox 6)
